Organism: Homo sapiens
Source: Harmonizome dataset GO Molecular Function Annotations 2023
Set type: molecular function
Association: gene-molecular function associations from curated gene annotations
Measurement: association by literature curation

Genes (28):
ARPP19, BOD1, CABIN1, DMBT1, ENSA, LGALS3, LMTK2, MGAT5, MYOZ1, PABIR1, PPME1, PPP1R11, PPP1R14A, PPP1R14B, PPP1R14C, PPP1R14D, PPP1R17, PPP1R1A, PPP1R1B, PPP1R2, PPP1R2B, PPP1R2C, PPP1R2P1, PPP1R8, PPP1R9B,
PTN, SET, STYXL1

Gene set: protein phosphatase inhibitor activity
Stops, prevents or reduces the activity of a protein phosphatase, an enzyme that hydrolyzes phosphate groups from phosphorylated proteins. (Gene Ontology, GO_0004864)
Link: http://amigo.geneontology.org/amigo/term/GO:0004864
